Organism: Homo sapiens
Source: DSigDB
Evidence: text mining of abstracts

Genes named with it (21):
- ALB (albumin): PMID 23117990, 21050218, 20135914, 24422907, 23231864, 23231864
- ATP8A2 (ATPase phospholipid transporting 8A2): PMID 21514283, 21040475, 23148601, 23674520, 22695176, 22166499
- CBLIF (cobalamin binding intrinsic factor): PMID 21867658, 20404749, 24732183, 23274574, 22116708, 24713742
- CD320 (CD320 molecule): PMID 22149746, 20854110, 21880434, 23603833, 20524213, 20627121
- CSF2RA (colony stimulating factor 2 receptor subunit alpha): PMID 20615121, 20977455, 24372173, 22902525, 20933607, 23346202
- CUBN (cubilin): PMID 22078000, 21781439, 23274132, 22929189, 22854512, 20237569
- CYREN (cell cycle regulator of NHEJ): PMID 22342235, 22560872, 23753090, 24199463, 23022212, 23430814
- EGF (epidermal growth factor): PMID 21185268, 22116041, 24141733, 23328344, 23399680, 23183750
- F3 (coagulation factor III, tissue factor): PMID 23155054, 24422907, 21128680, 21988588, 23479750
- HBB (hemoglobin subunit beta): PMID 23635811, 23945721, 20088746, 20530988, 24199463, 21988588
- INS (insulin): PMID 20379601, 20196932, 23961416, 23546813, 24390849
- LMBRD1 (LMBR1 domain containing 1): PMID 23776111, 22065268, 21303734, 24078630, 24078630, 21910240
- MMACHC (metabolism of cobalamin associated C): PMID 24577983, 23837176, 21071249, 19836982, 23825108, 22832074
- MMUT (methylmalonyl-CoA mutase): PMID 21551270, 24470095, 23776111, 21138732, 23628113, 24330302
- MTHFR (methylenetetrahydrofolate reductase): PMID 21625172, 22084937, 23124942, 23124942, 21938430, 22887477
- MTR (5-methyltetrahydrofolate-homocysteine methyltransferase): PMID 23060551, 21551270, 24470095, 23776111, 23825108, 22463064
- MTRR (5-methyltetrahydrofolate-homocysteine methyltransferase reductase): PMID 23628113, 23430521, 22887477, 24261678, 20490923
- SLC7A5P2 (solute carrier family 7 member 5 pseudogene 2): PMID 21138732, 23628113, 20876572, 22695176, 23026888
- TNF (tumor necrosis factor): PMID 22116041, 22102467, 23328344, 23183750, 20347721, 20347721
- TNFAIP1 (TNF alpha induced protein 1): PMID 21593496, 24030966, 23241609, 23924851, 22616870, 22023830
- VIPR1 (vasoactive intestinal peptide receptor 1): PMID 23183759, 23183759, 23585880, 23783295, 23029349, 21214274

Compound: AlphaRedisol
